Pathway: GABA-B_receptor_II_signaling
Species: Mus musculus
Database: PANTHER Pathway, Enrichment Map gene sets
Identifier: P05731
Note: members projected from human orthologs

Genes (33):
Adcy1, Adcy2, Adcy4, Adcy5, Adcy6, Adcy7, Adcy8, Adcy9, Cacna1a, Cacna1b, Cacna1g, Gabbr1, Gabbr2, Gnai1, Gnai3, Gnao1, Gnb1, Gnb2, Gnb3, Gnb4, Gng11, Gng3, Gng4, Gng7, Gng8,
Gngt2, Kcnj3, Prkaca, Prkacb, Prkar1a, Prkar1b, Prkar2a, Prkar2b
